serine/threonine protein kinase complex
Gallus gallus, Gene Ontology annotations

A protein complex which is capable of protein serine/threonine kinase activity.

Identifier: GO:1902554
Parent terms: is a protein kinase complex
Child terms with annotated genes: cyclin-dependent protein kinase holoenzyme complex (52); cAMP-dependent protein kinase complex (6); protein kinase CK2 complex (3); phosphorylase kinase complex (4); IkappaB kinase complex (5); protein kinase 5 complex (2); Dbf4-dependent protein kinase complex (2); carboxy-terminal domain protein kinase complex (17); activin receptor complex (7); DNA-dependent protein kinase complex (3); PAR polarity complex (2); Atg1/ULK1 kinase complex (8); DAPK1-calmodulin complex (1)
Aspect: cellular component
Evidence codes: IBA biological aspect of ancestor; IEA electronic annotation

Genes annotated directly (2):
- STRADA (STE20-related kinase adaptor alpha): part of, IBA; IEA
- STRADB (STE20-related kinase adaptor beta): part of, IBA

Genes annotated directly: part of, IEA (10):
- RAF1 (Raf-1 proto-oncogene, serine/threonine kinase)
- TAB1 (TGF-beta activated kinase 1 (MAP3K7) binding protein 1)
- CAB39 (calcium binding protein 39)
- A0A8V0ZRX3
- SMG1 (SMG1, nonsense mediated mRNA decay associated PI3K related kinase)
- TAB2 (TGF-beta activated kinase 1/MAP3K7 binding protein 2)
- AMH (anti-Mullerian hormone)
- STK11 (serine/threonine kinase 11)
- GDPD1 (glycerophosphodiester phosphodiesterase domain containing 1)
- TAB3 (TGF-beta activated kinase 1/MAP3K7 binding protein 3)

Further genes annotated to more specific terms (94):
A0A8V0YXK2, GTF2H2, CCNE1, CSNK2A1, CCNB3, PRKX, GTF2H1, SMCR8, ACVR1B, CCNK, CDK19, PRKAR1A, MED12, SESN2, TGFBR2, CDK6, PRKAR2A, CCNL2, CCNF, CCNC, PHKA2, GTF2H5, CDK9, CCNL1, CDK5R1,
PRKDC, CSNK2A2, ERC1, SNW1, CSNK2B, CCND2, ACVR2B, IKBKG, CCNI2, CKS2, ACVR2A, CDK12, PRKACB, CDK5R2, PHKA1, PRKAR2B, GTF2H3, CCNG1, RB1, TBC1D5, CDK17, CDK8, PRKCI, DBF4, MNAT1,
CCNT2, ACVR1C, CDK1, CNPPD1, CCND3, CKS1B, CDK13, C9orf72, PHKB, ATG101, CCNB1, RB1CC1, CCNA1, CWF19L1, DBF4B, CDK7, DAPK1, CCNJL, CCNI, PRKAR1B, CDK2, PCNA, PHKG1, BCCIP, CHUK,
XRCC5, UVRAG, CCNA2, A0A8V0X772, TGFBR2L, CCND1, CDKN1A, PARD6A, CCNJ, ERCC3, CCNT1, ATVR1, CCNH, ATG13, CDK14, ULK1, CCNO, CDK15, CDK3
